Organism: Homo sapiens
Source: CellMarker 2.0
Tissue: Peripheral blood
Condition: normal

Marker genes (2):
- PTPRC (protein tyrosine phosphatase receptor type C): reported as CD45; experiment (PMID 34012444)
- FCGR3A (Fc gamma receptor IIIa): reported as CD16; experiment (PMID 34012444)

Cell type: Cytotoxic NK cell, Peripheral blood
Papers: Immunological Biomarkers of Fatal COVID-19: A Study of 868 Patients. Frontiers in immunology 2021 (PMID 34012444)
